# shawl scrotum

Organism: Homo sapiens
Source: Harmonizome dataset HPO Gene-Disease Associations
Set type: phenotype
Association: gene-phenotype associations by mapping disease genes to disease phenotypes
Measurement: association by data aggregation

Superior margin of the scrotum superior to the base of the penis. (Human Phenotype Ontology, HP_0000049)

Genes (13):
- CREBBP (CREB binding lysine acetyltransferase)
- NEXMIF (neurite extension and migration factor)
- FGD1 (FYVE, RhoGEF and PH domain containing 1)
- MEGF8 (multiple EGF like domains 8)
- TBX3 (T-box transcription factor 3)
- EFNB1 (ephrin B1)
- TBX4 (T-box transcription factor 4)
- ORC1 (origin recognition complex subunit 1)
- LHX1 (LIM homeobox 1)
- HNF1B (HNF1 homeobox B)
- TBX2 (T-box transcription factor 2)
- TMCO1 (transmembrane and coiled-coil domains 1)
- ATRX (ATRX chromatin remodeler)

Link: http://compbio.charite.de/hpoweb/showterm?id=HP:0000049
